# NCIH226 LUNG

Organism: Homo sapiens
Source: Enrichr library Cancer Cell Line Encyclopedia
Set type: genes highly expressed in a cancer cell line relative to other lines
Resource: https://portals.broadinstitute.org/ccle/home

Genes (79):
NTNG1 PAPPA PDPN NOX1 LINC02901 LOC100506558 GKN1 RGS4 SHOC1 CCDC148 FBXO2 KLK11 DKFZp434L192 GAS6-DT DAW1 NLGN4Y REC8 ARSI LRRN4 CFAP299 SARNP ECM2 ALDH1A2 VSTM1 REC114
LOC643650 MYRF TGM1 BNC1 IQCK SFTA1P PSG4 MARCHF3 WNK4 VTN LOC100505942 ARHGEF26-AS1 ARHGEF26 RRAD ST6GAL2 TRPC4 OLFML1 CLDN15 LOC100507106 LOC100506172 CRB2 KLHL31 SYNPO2L LETM2 LOC100506059
PTGIS PLXDC2 UPK3B MRGPRF BDKRB1 DAGLB LOC100192378 RDH10 UPK1B TMEM37 NPPB LOC100506034 TRIM58 GDF5 HCN4 TMEM40 HSD3B1 MGARP LOC100130548 LOC100507064 GALNT9 CD200 PRR9 KRT73 KCNU1
RAD18 MYCT1 CLCN5 KCTD4
